# 15073113-Table2

Organism: Homo sapiens
Source: Harmonizome dataset GeneSigDB Published Gene Signatures
Set type: PubMedID
Association: gene-PubMedID associations by PubMedID of publication reporting gene signature
Measurement: association by data aggregation

Genes (19):
- BEX1 (brain expressed X-linked 1)
- CAMK2N1 (calcium/calmodulin dependent protein kinase II inhibitor 1)
- CDC42EP2 (CDC42 effector protein 2)
- CORO1A (coronin 1A)
- FKBP10 (FKBP prolyl isomerase 10)
- GATA6 (GATA binding protein 6)
- GJB1 (gap junction protein beta 1)
- GPC3 (glypican 3)
- IFI27 (interferon alpha inducible protein 27)
- IFITM1 (interferon induced transmembrane protein 1)
- ISG15 (ISG15 ubiquitin like modifier)
- KRT19 (keratin 19)
- LCP1 (lymphocyte cytosolic protein 1)
- MT1H (metallothionein 1H)
- NLRP2 (NLR family pyrin domain containing 2)
- PIM2 (Pim-2 proto-oncogene, serine/threonine kinase)
- RHOBTB3 (Rho related BTB domain containing 3)
- SDC4 (syndecan 4)
- ZNF703 (zinc finger protein 703)

Study: PMID:15073113
Link: http://genesigdb.org/genesigdb/signaturedetail.jsp?signatureId=15073113-Table2
